Organism: Mus musculus
Source: Gene Ontology annotations
Aspect: biological process
Evidence codes: IEA electronic annotation

Genes annotated directly (1):
- Acat1 (acetyl-Coenzyme A acetyltransferase 1): involved in, IEA

Further genes annotated to more specific terms (1):
Aqp1

GO term: metanephric proximal convoluted tubule development
The process whose specific outcome is the progression of the metanephric proximal convoluted tubule over time, from its formation to the mature structure. The metanephric proximal convoluted tubule is the most proximal portion of the metanephric proximal tubule and extends from the metanephric glomerular capsule to the metanephric proximal straight tubule.
Identifier: GO:0072229
Parent terms: is a proximal convoluted tubule development; is a metanephric nephron tubule development; part of metanephric proximal tubule development
Child terms with annotated genes: metanephric proximal convoluted tubule segment 2 development (1)
